# aggresome assembly

Organism: Gallus gallus
Source: Gene Ontology annotations
Aspect: biological process
Evidence codes: IBA biological aspect of ancestor; IEA electronic annotation

The aggregation, arrangement and bonding together of a set of components to form an aggresome; requires the microtubule cytoskeleton and dynein.

Genes annotated directly (2):
- PARK2 (parkin RBR E3 ubiquitin protein ligase): involved in, IEA
- TRIM37 (tripartite motif containing 37): involved in, IBA; IEA

Identifier: GO:0070842
Parent terms: is a inclusion body assembly
